Disease: Adenoma, Trabecular
Species: Homo sapiens
Database: DisGeNET, all sources
UMLS: C0205651
Class: Neoplastic Process

Score 0.3 or more (36):
- ALOX5 (arachidonate 5-lipoxygenase)
- APC (APC regulator of Wnt signaling pathway)
- ATP1A1 (ATPase Na+/K+ transporting subunit alpha 1)
- ATP2A3 (ATPase sarcoplasmic/endoplasmic reticulum Ca2+ transporting 3)
- ATP2B3 (ATPase plasma membrane Ca2+ transporting 3)
- BCL2 (BCL2 apoptosis regulator)
- BCL2L1 (BCL2 like 1)
- CACNA1D (calcium voltage-gated channel subunit alpha1 D)
- CTNNB1 (catenin beta 1)
- CYP1B1 (cytochrome P450 family 1 subfamily B member 1)
- GJA1 (gap junction protein alpha 1)
- GJB1 (gap junction protein beta 1)
- IGF1 (insulin like growth factor 1)
- KCNJ5 (potassium inwardly rectifying channel subfamily J member 5)
- KRAS (KRas proto-oncogene, GTPase)
- MTRR (5-methyltetrahydrofolate-homocysteine methyltransferase reductase)
- MUC2 (mucin 2, oligomeric mucus/gel-forming)
- NF1 (neurofibromin 1)
- PRL (prolactin)
- PTMA (prothymosin alpha)
- SELENOP (selenoprotein P)
- SLC19A1 (solute carrier family 19 member 1)
- TCN2 (transcobalamin 2)
- TP53 (tumor protein p53)
- TSHR (thyroid stimulating hormone receptor)
- TXNRD1 (thioredoxin reductase 1)
- VHL (von Hippel-Lindau tumor suppressor)
- AIP (AHR interacting HSP90 co-chaperone)
- ABCG2 (ATP binding cassette subfamily G member 2 (JR blood group))
- SUZ12 (SUZ12 polycomb repressive complex 2 subunit)
- AMACR (alpha-methylacyl-CoA racemase)
- TRPM7 (transient receptor potential cation channel subfamily M member 7)
- MIR144 (microRNA 144)
- MIR345 (microRNA 345)
- MIR425 (microRNA 425)
- MIR497 (microRNA 497)

Score below 0.1, mostly text-mined (1):
- RET (ret proto-oncogene)
